Organism: Saccharomyces cerevisiae S288C
Source: Gene Ontology annotations
Aspect: molecular function
Evidence codes: EXP inferred from experiment; IDA direct assay; IEA electronic annotation

Genes annotated directly (2):
- HAM1 (nucleoside triphosphate pyrophosphohydrolase HAM1): enables, IDA PMID:22531138
- YOR111W: enables, EXP PMID:24210219; IEA

GO term: dTTP diphosphatase activity
Catalysis of the reaction: dTTP + H2O = dTMP + H+ + diphosphate.
Identifier: GO:0036218
Synonyms: dTTP pyrophosphatase activity
Parent terms: is a nucleoside triphosphate diphosphatase activity
